Organism: Homo sapiens
Source: TFLink, small-scale evidence

Targets (1):
- KLF2 (KLF transcription factor 2): inferred by curator [TRRUST]; PMID 15835916, 29087512

Transcription factor: HNRNPD (heterogeneous nuclear ribonucleoprotein D)
